Organism: Homo sapiens
Source: Enrichr library Rare Diseases AutoRIF ARCHS4 Predictions
Set type: genes associated with a disease
Resource: https://amp.pharm.mssm.edu/geneshot/

Genes (200):
A1CF, A2M, ABCB11, ABCC2, ABCC6, ABCG5, ABCG8, ACAT2, ACSL3, ACSL4, ACSM5, ACSS3, ADGRG6, ADH6, AFM, AGT, AGXT, AHCY, AHSG, AJUBA, AK4, AKR1C4, ALB, ALDH1B1, ALDH4A1,
AMBP, ANG, ANGPTL3, APOA2, APOA5, APOB, APOC3, APOC4-APOC2, APOH, APOM, ARG1, ARSL, ASGR1, ASGR2, ATRN, BAAT, BHMT2, BPIFB2, C2, C2orf72, C3, C4A, C4BPA, C4B_2, C8A,
C8B, CFB, CFHR2, CFHR5, CFI, COL27A1, CP, CPB2, CPN1, CRYAA, CYP2C8, CYP2C9, CYP51A1, DHRS2, DPYS, DUSP9, EHHADH, EML4, ETV4, F10, F11, F13B, F2, F5, F7,
F9, FADS2, FDFT1, FDPS, FGA, FGB, FGFR4, FGG, FGL1, FMO5, FRAS1, FREM1, FTCD, G6PC1, GCKR, GJB1, GLDC, GPC3, GPT2, HAO1, HGD, HGFAC, HLF, HMGCS1, HNF4A,
HP, HPD, HPN, HPR, HPX, HSD17B4, HSD17B6, HSPD1, HYAL1, IDH1, IGDCC3, IGF2BP1, IGFBP1, INHBC, INHBE, ITIH1, ITIH2, ITIH3, ITIH4, KNG1, LGR4, LIN28B, LSS, MAPK6, MAT1A,
MATN3, MBL2, MLXIPL, MSMO1, MST1, MST1P2, MTND4P20, MVD, MYH10, NIPSNAP1, NOMO1, NOTUM, NR1H4, ORM1, ORM2, PAH, PAICS, PCK2, PCSK6, PCSK9, PDIA4, PDIA6, PIPOX, PLG, POR,
PROC, PRODH2, PSAT1, QPRT, RAB17, RBP4, RELN, RP11-404G16.2, RP11-903H12.5, SAA4, SCD, SEC23A, SEMA4G, SERPINA1, SERPINA11, SERPINA3, SERPINA4, SERPINA5, SERPINA7, SERPINC1, SERPIND1, SERPINF2, SLC13A5, SLC16A1, SLC22A1,
SLC22A7, SLC25A13, SLC2A2, SLC38A3, SLC39A14, SLCO1B1, SMARCA1, SMLR1, SNTB1, SQLE, SULT2A1, TF, TM4SF5, TMEM97, TMEM98, TRIM24, TRIM71, TSPAN6, UGT1A4, UGT2B10, UGT2B27P, UGT2B4, UGT2B7, VTN, VWCE

Set: Lathosterolosis
